Curated Gene Ontology annotations of one organism
Evidence codes: EXP inferred from experiment; ISS sequence or structural similarity

A2-type glycerophospholipase activity (molecular function, GO:0004623)
- P21789 (Acidic phospholipase A2 Cc1-PLA2): enables, EXP PMID:2402760

L-amino-acid oxidase activity (molecular function, GO:0001716)
- P0DQH9 (L-amino acid oxidase): enables, EXP PMID:30647580
- X2JCV5 (L-amino acid oxidase): enables, EXP PMID:25009089

L-phenylalaine oxidase activity (molecular function, GO:0106329)
- P0DQH9: enables, EXP PMID:30647580
- X2JCV5: enables, EXP PMID:25009089

extracellular region (cellular component, GO:0005576)
- P0DQH9: located in, EXP PMID:30647580
- P21789: located in, EXP PMID:2402760
- X2JCV5: located in, EXP PMID:25009089
- Svmpi-Cce12 (Snake venom metalloprotease inhibitor 02A10): located in, EXP PMID:18029259
- P0DPS4 (Basic phospholipase A2 Cc2-PLA2): located in, EXP PMID:24384926

mitochondrial inner membrane (cellular component, GO:0005743)
- MT-CYB (Cytochrome b): located in, ISS

Organism: Cerastes cerastes
